microRNA set: Meis1
Species: Mus musculus
Database: miEAA, TransmiR Transcription factors precursor

microRNAs (263):
mmu-mir-101c, mmu-mir-103-1, mmu-mir-106b, mmu-mir-1192, mmu-mir-12178, mmu-mir-12180, mmu-mir-12194, mmu-mir-12195, mmu-mir-12196, mmu-mir-12197, mmu-mir-12200, mmu-mir-12201, mmu-mir-12202, mmu-mir-124-2, mmu-mir-1249, mmu-mir-1291, mmu-mir-1306, mmu-mir-133b, mmu-mir-142a, mmu-mir-143, mmu-mir-146b, mmu-mir-148b, mmu-mir-15b, mmu-mir-16-2, mmu-mir-1668,
mmu-mir-17, mmu-mir-1839, mmu-mir-1893, mmu-mir-18a, mmu-mir-1904, mmu-mir-1906-1, mmu-mir-1907, mmu-mir-1929, mmu-mir-1933, mmu-mir-1938, mmu-mir-1945, mmu-mir-1949, mmu-mir-1950, mmu-mir-1958, mmu-mir-1960, mmu-mir-1967, mmu-mir-1970c, mmu-mir-1981, mmu-mir-1982, mmu-mir-19a, mmu-mir-19b-1, mmu-mir-206, mmu-mir-207, mmu-mir-20a, mmu-mir-219a-1,
mmu-mir-219c, mmu-mir-21a, mmu-mir-223, mmu-mir-23b, mmu-mir-24-1, mmu-mir-25, mmu-mir-26a-1, mmu-mir-27b, mmu-mir-2861, mmu-mir-28c, mmu-mir-290b, mmu-mir-292b, mmu-mir-29a, mmu-mir-29b-1, mmu-mir-29b-2, mmu-mir-29c, mmu-mir-301a, mmu-mir-3060, mmu-mir-3062, mmu-mir-3064, mmu-mir-3067, mmu-mir-3068, mmu-mir-3083b, mmu-mir-3084-1, mmu-mir-3092,
mmu-mir-3094, mmu-mir-30a, mmu-mir-322, mmu-mir-326, mmu-mir-33, mmu-mir-338, mmu-mir-343, mmu-mir-345, mmu-mir-3473c, mmu-mir-3473d, mmu-mir-3473e, mmu-mir-34b, mmu-mir-34c, mmu-mir-350, mmu-mir-351, mmu-mir-3535, mmu-mir-3569, mmu-mir-3572, mmu-mir-3618, mmu-mir-3960, mmu-mir-3967, mmu-mir-423, mmu-mir-488, mmu-mir-491, mmu-mir-499,
mmu-mir-503, mmu-mir-5113, mmu-mir-5118, mmu-mir-5121, mmu-mir-5122, mmu-mir-5123, mmu-mir-5131, mmu-mir-5133, mmu-mir-5135, mmu-mir-5615-2, mmu-mir-5618, mmu-mir-5620, mmu-mir-6236, mmu-mir-6345, mmu-mir-6361, mmu-mir-6371, mmu-mir-6376, mmu-mir-6387, mmu-mir-6394, mmu-mir-6403, mmu-mir-6407, mmu-mir-6539, mmu-mir-6541, mmu-mir-664, mmu-mir-671,
mmu-mir-6769b, mmu-mir-677, mmu-mir-678, mmu-mir-688, mmu-mir-6900, mmu-mir-6902, mmu-mir-6905, mmu-mir-6907, mmu-mir-6910, mmu-mir-6920, mmu-mir-6921, mmu-mir-6922, mmu-mir-6924, mmu-mir-6928, mmu-mir-6929, mmu-mir-6932, mmu-mir-6933, mmu-mir-6935, mmu-mir-6943, mmu-mir-6949, mmu-mir-6950, mmu-mir-6951, mmu-mir-6953, mmu-mir-6956, mmu-mir-6960,
mmu-mir-6963, mmu-mir-6964, mmu-mir-6965, mmu-mir-6966, mmu-mir-6967-2, mmu-mir-6968, mmu-mir-6970, mmu-mir-6971, mmu-mir-6975, mmu-mir-6976, mmu-mir-6977, mmu-mir-6978, mmu-mir-698, mmu-mir-6983, mmu-mir-6986, mmu-mir-6987, mmu-mir-6990, mmu-mir-6991, mmu-mir-6993, mmu-mir-6994, mmu-mir-6995, mmu-mir-6998, mmu-mir-6999, mmu-mir-700, mmu-mir-7001,
mmu-mir-7005, mmu-mir-7009, mmu-mir-7011, mmu-mir-7013, mmu-mir-7014, mmu-mir-7015, mmu-mir-7019, mmu-mir-7020, mmu-mir-7021, mmu-mir-7024, mmu-mir-7026, mmu-mir-7035, mmu-mir-7036b, mmu-mir-7040, mmu-mir-7042, mmu-mir-7043, mmu-mir-7047, mmu-mir-7048, mmu-mir-7049, mmu-mir-705, mmu-mir-7051, mmu-mir-7053, mmu-mir-7055, mmu-mir-7059, mmu-mir-706,
mmu-mir-7064, mmu-mir-7065, mmu-mir-7068, mmu-mir-707, mmu-mir-7071, mmu-mir-7073, mmu-mir-7079, mmu-mir-708, mmu-mir-7082, mmu-mir-7085, mmu-mir-7087, mmu-mir-7088, mmu-mir-7089, mmu-mir-7090, mmu-mir-7091, mmu-mir-7094-1, mmu-mir-7094-2, mmu-mir-710, mmu-mir-7119, mmu-mir-713, mmu-mir-721, mmu-mir-7219, mmu-mir-7231, mmu-mir-7235, mmu-mir-761,
mmu-mir-7648, mmu-mir-7655, mmu-mir-7656, mmu-mir-7665, mmu-mir-7666, mmu-mir-7667, mmu-mir-7668, mmu-mir-7669, mmu-mir-7670, mmu-mir-7671, mmu-mir-7675, mmu-mir-7676-1, mmu-mir-7676-2, mmu-mir-7679, mmu-mir-7687, mmu-mir-7688, mmu-mir-770, mmu-mir-7a-1, mmu-mir-7a-2, mmu-mir-8094, mmu-mir-8095, mmu-mir-8096, mmu-mir-8097, mmu-mir-8099-1, mmu-mir-8101,
mmu-mir-8102, mmu-mir-8104, mmu-mir-8105, mmu-mir-8106, mmu-mir-8107, mmu-mir-8108, mmu-mir-8113, mmu-mir-8114, mmu-mir-8116, mmu-mir-877, mmu-mir-92a-1, mmu-mir-92b, mmu-mir-93
